GO term: regulation of oligodendrocyte differentiation
Species: Bos taurus
Database: Gene Ontology annotations
Description: Any process that modulates the frequency, rate or extent of oligodendrocyte differentiation.
Identifier: GO:0048713
Parent terms: is a regulation of glial cell differentiation
Regulates: regulates oligodendrocyte differentiation
Child terms with annotated genes: positive regulation of oligodendrocyte differentiation (5); negative regulation of oligodendrocyte differentiation (3)
Aspect: biological process
Evidence codes: IEA electronic annotation; ISS sequence or structural similarity

Genes annotated directly (4):
- TNFRSF21 (TNF receptor superfamily member 21): involved in, IEA
- SOX1 (SRY-box transcription factor 1): involved in, IEA
- OPALIN (oligodendrocytic myelin paranodal and inner loop protein): involved in, ISS
- SLC45A3 (solute carrier family 45 member 3): involved in, IEA

Further genes annotated to more specific terms (8):
- HES1 (hes family bHLH transcription factor 1)
- NOTCH1 (notch receptor 1)
- ZNF365 (zinc finger protein 365)
- IL34 (interleukin 34)
- ZNF488 (zinc finger protein 488)
- PTN (pleiotrophin)
- TENM4 (teneurin transmembrane protein 4)
- TMEM98 (transmembrane protein 98)
